Campylobacter coli: curated Gene Ontology annotations
Source: UniProt-GOA
Evidence codes: ISS sequence or structural similarity

plasma membrane (cellular component, GO:0005886)
- waaC (Lipopolysaccharide heptosyltransferase 1): located in, ISS
